# ATF1

Organism: Homo sapiens
Source: miEAA, NPInter mature

microRNAs (59):
hsa-miR-1234-3p, hsa-miR-1283, hsa-miR-1296-5p, hsa-miR-1323, hsa-miR-141-3p, hsa-miR-145-3p, hsa-miR-181a-3p, hsa-miR-181b-5p, hsa-miR-181c-3p, hsa-miR-181d-5p, hsa-miR-190a-5p, hsa-miR-203a-3p, hsa-miR-211-5p, hsa-miR-2115-3p, hsa-miR-217-5p, hsa-miR-23a-3p, hsa-miR-28-3p, hsa-miR-2861, hsa-miR-297, hsa-miR-298, hsa-miR-30a-3p, hsa-miR-30b-3p, hsa-miR-30c-1-3p, hsa-miR-30d-3p, hsa-miR-30e-3p,
hsa-miR-3134, hsa-miR-3145-3p, hsa-miR-3154, hsa-miR-3201, hsa-miR-340-3p, hsa-miR-362-3p, hsa-miR-369-3p, hsa-miR-374a-3p, hsa-miR-374b-3p, hsa-miR-4262, hsa-miR-4272, hsa-miR-4279, hsa-miR-490-3p, hsa-miR-493-3p, hsa-miR-500b-5p, hsa-miR-501-3p, hsa-miR-516a-3p, hsa-miR-516b-3p, hsa-miR-5195-3p, hsa-miR-520d-3p, hsa-miR-524-3p, hsa-miR-543, hsa-miR-545-3p, hsa-miR-548c-3p, hsa-miR-548d-3p,
hsa-miR-548n, hsa-miR-548o-3p, hsa-miR-548x-3p, hsa-miR-567, hsa-miR-664a-3p, hsa-miR-6835-3p, hsa-miR-889-3p, hsa-miR-9-3p, hsa-miR-922
